Organism: Rattus norvegicus
Source: Gene Ontology annotations
Aspect: molecular function
Evidence codes: IBA biological aspect of ancestor; IDA direct assay; IEA electronic annotation; IPI physical interaction; ISO sequence orthology; ISS sequence or structural similarity

Genes annotated directly (11):
- Canx (calnexin): enables, IDA PMID:12562843
- Mttp (microsomal triglyceride transfer protein): enables, IPI with Apob PMID:11830580
- Lipc (lipase C, hepatic type): enables, IDA PMID:9685400; IPI with UniProtKB:P04114 PMID:9685400; IBA
- Trem2 (triggering receptor expressed on myeloid cells 2): enables, IEA; ISO
- Lrp1 (LDL receptor related protein 1): enables, IBA; ISO
- Lpl (lipoprotein lipase): enables, IBA; ISO
- Pcsk9 (proprotein convertase subtilisin/kexin type 9): enables, ISS; IEA; ISO
- Lrp4 (LDL receptor related protein 4): enables, IPI with Apoe PMID:17889837
- Lrp8 (LDL receptor related protein 8): enables, IEA; ISO
- Vldlr (very low density lipoprotein receptor): enables, IBA; ISO
- Abca1 (ATP binding cassette subfamily A member 1): enables, IEA; ISO

Genes annotated directly: enables, ISO (7):
- App (amyloid beta precursor protein)
- Hspd1 (heat shock protein family D (Hsp60) member 1)
- Lilrb4 (leukocyte immunoglobulin like receptor B4)
- Lrp6 (LDL receptor related protein 6)
- Mapt (microtubule-associated protein tau)
- Plg (plasminogen)
- Scarb1 (scavenger receptor class B, member 1)

Further genes annotated to more specific terms (1):
- Lcat (lecithin cholesterol acyltransferase)

GO term: apolipoprotein binding
Binding to an apolipoprotein, the protein component of a lipoprotein complex.
Identifier: GO:0034185
Parent terms: is a protein binding
Child terms with annotated genes: apolipoprotein A-I binding (5)
